# PMC2790076__F5

Organism: Homo sapiens
Source: Harmonizome dataset PFOCR Pathway Figure Associations 2023
Set type: pathway

Comparative Analysis of Gene Expression Patterns and Cell Phenotypes between Cervical and Peripheral Blood Mononuclear Cells (Pathway Figure Optical Character Recognition, )

Genes (37):
- CD14 (CD14 molecule)
- CD80 (CD80 molecule)
- CD86 (CD86 molecule)
- CHUK (component of inhibitor of nuclear factor kappa B kinase complex)
- CXCL10 (C-X-C motif chemokine ligand 10)
- CXCL9 (C-X-C motif chemokine ligand 9)
- FOS (Fos proto-oncogene, AP-1 transcription factor subunit)
- IFNAR1 (interferon alpha and beta receptor subunit 1)
- IKBKG (inhibitor of nuclear factor kappa B kinase regulatory subunit gamma)
- IL18 (interleukin 18)
- IRAK1 (interleukin 1 receptor associated kinase 1)
- IRF3 (interferon regulatory factor 3)
- IRF5 (interferon regulatory factor 5)
- MAP2 (microtubule associated protein 2)
- MAP2K1 (mitogen-activated protein kinase kinase 1)
- MAPK1 (mitogen-activated protein kinase 1)
- MAPK9 (mitogen-activated protein kinase 9)
- MYD88 (MYD88 innate immune signal transduction adaptor)
- NFKB2 (nuclear factor kappa B subunit 2)
- NFKBIA (NFKB inhibitor alpha)
- PIK3CA (phosphatidylinositol-4,5-bisphosphate 3-kinase catalytic subunit alpha)
- PIK3R5 (phosphoinositide-3-kinase regulatory subunit 5)
- RAC1 (Rac family small GTPase 1)
- SPP1 (secreted phosphoprotein 1)
- TAB1 (TGF-beta activated kinase 1 (MAP3K7) binding protein 1)
- TAB2 (TGF-beta activated kinase 1 (MAP3K7) binding protein 2)
- TIRAP (TIR domain containing adaptor protein)
- TLR1 (toll like receptor 1)
- TLR2 (toll like receptor 2)
- TLR4 (toll like receptor 4)
- TLR5 (toll like receptor 5)
- TLR7 (toll like receptor 7)
- TLR8 (toll like receptor 8)
- TLR9 (toll like receptor 9)
- TNF (tumor necrosis factor)
- TRAF3 (TNF receptor associated factor 3)
- TRAF6 (TNF receptor associated factor 6)

Study: PMC2790076
Link: https://pfocr.wikipathways.org/figures/PMC2790076__F5.html
